# positive regulation of flocculation

Organism: Candida dubliniensis CD36
Source: Gene Ontology annotations
Aspect: biological process
Evidence codes: IEA electronic annotation

Any process that activates or increases the frequency, rate or extent of flocculation.

Genes annotated directly (2):
- MUB1 (Mub1p): acts upstream of or within, IEA
- KIS2 (Kis2p): acts upstream of or within, IEA

Identifier: GO:1900735
Synonyms: up regulation of flocculation; up regulation of flocculation via cell wall protein-carbohydrate interaction; up-regulation of flocculation; up-regulation of flocculation via cell wall protein-carbohydrate interaction; upregulation of flocculation; upregulation of flocculation via cell wall protein-carbohydrate interaction
Parent terms: is a positive regulation of cell-cell adhesion; is a regulation of flocculation
Regulates: positively regulates flocculation
